Organism: Homo sapiens
Source: DGIdb

Targets (4):
- IL17F (interleukin 17F): NCI
- IL7 (interleukin 7): NCI
- EPCAM (epithelial cell adhesion molecule): NCI
- IL1R1 (interleukin 1 receptor type 1): NCI

Compound: ALUM, POTASSIUM
